unsaturated monocarboxylic acid metabolic process
Homo sapiens, Gene Ontology annotations

The chemical reactions and pathways involving unsaturated monocarboxylic acids, any organic acid containing one carboxyl (COOH) group or anion (COO-) and one or more unsaturated C-C bonds.

Identifier: GO:0032789
Synonyms: unsaturated monocarboxylate metabolic process; unsaturated monocarboxylic acid metabolism
Parent terms: is a monocarboxylic acid metabolic process
Aspect: biological process
Evidence codes: IDA direct assay

Genes annotated directly (1):
- ACOT4 (acyl-CoA thioesterase 4): involved in, IDA PMID:16940157
